Organism: Danio rerio
Source: Gene Ontology annotations
Aspect: molecular function
Evidence codes: IBA biological aspect of ancestor; IEA electronic annotation

Genes annotated directly (3):
- ptpn6: enables, IBA
- ptpn1: enables, IBA
- ptpn2a: enables, IBA

Genes annotated directly: enables, IEA (4):
acp1, ptpn12, ptpn18, ptpn22

GO term: non-membrane spanning protein tyrosine phosphatase activity
Catalysis of the reaction: non-membrane spanning protein tyrosine phosphate + H2O = non-membrane spanning protein tyrosine + phosphate.
Identifier: GO:0004726
Parent terms: is a protein tyrosine phosphatase activity
